Organism: Mus musculus
Source: MSigDB 2026.2.Mm, GO biological process

Members (9):
- Spp1 (secreted phosphoprotein 1)
- Avp (arginine vasopressin)
- F7 (coagulation factor VII)
- Gm45837
- Igf2 (insulin-like growth factor 2)
- Ahr (aryl-hydrocarbon receptor)
- Slc46a3 (solute carrier family 46, member 3)
- Tiparp (TCDD-inducible poly(ADP-ribose) polymerase)
- Cyp1a1 (cytochrome P450, family 1, subfamily a, polypeptide 1)

Gene list: GOBP_RESPONSE_TO_2_3_7_8_TETRACHLORODIBENZODIOXINE
response to 2,3,7,8-tetrachlorodibenzodioxine
Exact source: GO:1904612
